# SRPK3 (SRSF protein kinase 3)

Organism: Homo sapiens
Source: PTMsigDB
Category: kinase substrate sites from in vitro kinase-to-phosphosite screens

Substrates and sites (22):
- PRP4K (pre-mRNA processing factor kinase PRP4K): S580
- RBM15 (RNA binding motif protein 15): S626
- HERC2 (HECT and RLD domain containing E3 ubiquitin protein ligase 2): T1944
- RIC8A (RIC8 guanine nucleotide exchange factor A): T440
- LSR (lipolysis stimulated lipoprotein receptor): S337
- EIF3J (eukaryotic translation initiation factor 3 subunit J): S20
- ARGLU1 (arginine and glutamate rich 1): S76
- ZFP91 (ZFP91 zinc finger protein, atypical E3 ubiquitin ligase): S82; S83
- CDK12 (cyclin dependent kinase 12): S249
- MAP4 (microtubule associated protein 4): T521
- GPS1 (G protein pathway suppressor 1): S464
- GPI (glucose-6-phosphate isomerase): S107
- PGM2L1 (phosphoglucomutase 2 like 1): S175
- YTHDC1 (YTH N6-methyladenosine RNA binding protein C1): S308
- SRSF2 (serine and arginine rich splicing factor 2): S2
- EPRS1 (glutamyl-prolyl-tRNA synthetase 1): S886
- AKT2 (AKT serine/threonine kinase 2): S474; S478
- GPATCH8 (G-patch domain containing 8): S740
- FXR2 (FMR1 autosomal homolog 2): S603
- SRPK3 (SRSF protein kinase 3): T260
- SRSF6 (serine and arginine rich splicing factor 6): S303
- SRRM2 (serine/arginine repetitive matrix 2): S1101
